Organism: Homo sapiens
Source: Harmonizome dataset GeneRIF Biological Term Annotations
Set type: biological term
Association: gene-biological term associations from literature-supported statements describing functions of genes
Measurement: association by literature curation

Genes (835):
ABCA1, ABCA4, ABCB1, ABCC8, ABCD4, ABCG1, ABCG2, ACE, ACE2, ACP2, ACTC1, ACTN4, ACTR2, ACTR3, ACVR1, ACVRL1, ADAMTS13, ADCY6, ADIPOQ, AGER, AGFG1, AGRN, AGXT, AHI1, AHSG,
AICDA, AIRE, AKAP12, AKT1, ALDH7A1, ALPK1, ALPL, AMELX, AMER1, AMHR2, AMT, ANOS1, ANTXR2, AP2S1, APC, APEX1, APLN, APLNR, APOA1, APOB, APOC3, APP, AR, ARHGAP31, ARHGAP6,
ARHGEF7, ARL13B, ASAH1, ASIC2, ATIC, ATM, ATP2A2, ATP6V1B1, ATP7A, ATP7B, ATRX, AURKA, AURKB, AVP, AXIN2, B3GAT3, B3GLCT, B4GALT1, B4GALT7, BAAT, BACE1, BBS1, BBS4, BCR, BEST1,
BFSP2, BHLHE40, BIN1, BIRC5, BLM, BLOC1S6, BMP2, BMP4, BMP7, BMPER, BMPR2, BNC2, BOD1, BRCA1, BRCA2, BSCL2, C3, C4A, CABP2, CALM1, CALR, CANX, CAPN3, CASK, CASP8,
CAV3, CBFB, CBS, CBX5, CCDC39, CCDC40, CCL5, CD2, CD274, CD36, CD38, CD4, CD40LG, CD44, CD74, CDC42, CDK12, CDKN1A, CDKN1B, CDKN1C, CDKN2A, CDX2, CELSR1, CENPE, CEP290,
CERS3, CFAP53, CFH, CFHR1, CFI, CFTR, CHD7, CHEK2, CHL1, CHMP2B, CHMP4C, CHSY1, CLCN5, CLCN7, CLDN1, CLIP2, CLN9, CNGA3, CNGB3, CNTNAP1, COL1A2, COL6A2, COMT, COQ2, CORIN,
CPS1, CR2, CRELD1, CRIPTO, CRKL, CRPPA, CRYGC, CS, CSMD1, CTF1, CTLA4, CTNNB1, CTRC, CTTN, CXCL12, CXCR4, CXXC1, CYLD, CYP11B2, CYP1A1, CYP1A2, DACT1, DAG1, DAOA, DAXX,
DAZL, DCC, DCLRE1A, DCTN1, DDR2, DDX1, DDX11, DECR1, DEL9P, DGKA, DHFR, DKC1, DLAT, DLX3, DMC1, DMD, DMPK, DNAAF11, DNAAF3, DNAH11, DNAH5, DNAI1, DNAI2, DNAJB1, DNM1L,
DNM2, DNMT3B, DRC1, DRD3, DSG1, DSG3, DSPP, DTNA, DVL2, DVL3, E2F1, E4F1, EDN1, EDNRA, EDNRB, EED, EGF, EGFR, EGLN1, EGLN2, EIF2AK3, EIF2S1, EIF3E, EIF5A, ENG,
ENPP2, EPM2A, ERBB4, ERCC2, ESR1, ETFDH, EVC, EVC2, EWSR1, EXO1, EYA1, EZH2, F2, F5, F8, F9, FANCA, FAS, FBLN5, FBN1, FERMT1, FERMT3, FGA, FGF10, FGF2,
FGG, FH, FKRP, FLCN, FLG, FLI1, FMN1, FMR1, FN1, FOLH1, FOXC1, FOXE1, FOXG1, FOXH1, FOXL2, FOXN3, FOXO1, FOXO3, FOXP1, FOXP3, FRMD7, FTL, FTO, FUS, FUZ,
FZD6, G6PC3, GABRA1, GALE, GATA1, GATA4, GATA6, GBA1, GBE1, GCH1, GCK, GCKR, GDF1, GDF6, GDNF, GEN1, GFM1, GGA1, GGA2, GGA3, GH1, GHR, GHRH, GJA1, GJB1,
GJB2, GLDC, GLE1, GLI2, GMPPB, GNAQ, GNAS, GNE, GP1BB, GPSM2, GREM1, GRK1, GRK7, GSTM1, GSTO1, GSTT1, GSX2, GTF2I, GTF2IRD1, H19, H2AX, H3-3A, H3-4, HADHA, HADHB,
HAMP, HAND1, HAND2, HAVCR2, HAX1, HBA2, HBB, HBD, HCCS, HCN4, HDAC1, HDAC6, HES7, HFE, HGF, HHEX, HIC2, HIP1, HIP1R, HLA-A, HLA-B, HMBS, HNF1A, HOPX, HPRT1,
HRAS, HSD11B2, HSD17B10, HSPA1A, HSPA8, HSPB8, HTT, IDE, IDO1, IDS, IFNG, IFNGR1, IFT172, IFT88, IGF1, IGF1R, IGF2, IGF2R, IGFALS, IKBKG, IL10, IL1B, IL2, IL21, IL6,
IL7, IL7R, INPP5E, INS, IRAK4, IRF9, IRGM, ITGA2B, ITGA5, ITGA9, ITGAM, ITGB1, ITGB3, JAG1, JAK1, JAK2, JAK3, JARID2, JUP, KCNH2, KCNJ10, KCNJ11, KCNJ2, KCNQ1, KCNQ1OT1,
KCNQ2, KDM6B, KEL, KIF11, KIF18A, KIF2C, KIF4A, KLF3, KRT14, KRT5, LAMA2, LAMA3, LAMP1, LARGE1, LARS2, LATS2, LDHB, LEP, LEPR, LHB, LHX2, LIF, LMAN1L, LMNA, LMNB1,
LOXL1, LPIN1, LPIN2, LPIN3, LRBA, LRMDA, LRP6, MAD2L1, MAG, MAP3K5, MAP7, MAPK1, MAPRE1, MAPT, MBNL1, MBP, MCFD2, MCOLN1, MDM2, MECP2, MEIS2, MEN1, MESD, MET, MFN2,
MFRP, MFSD8, MGMT, MIR1-1, MIR10A, MIR10B, MIR125B1, MIR17, MIR181C, MIR197, MIR31, MIR9-2, MIR9-3, MITF, MKI67, MKRN3, MKS1, MLC1, MLH1, MMAA, MMAB, MMACHC, MME, MMP9, MMUT,
MS4A1, MSH2, MSH3, MSH6, MSX2, MTFMT, MTHFD1, MTHFD1L, MTHFR, MTM1, MTR, MTRFR, MTRR, MUTYH, MYH11, MYH3, MYH6, MYH7, MYH9, MYL2, MYO5B, MYO6, MYOC, NAA60, NAT1,
NBAS, NBN, NCAPG, NCF1, NCF2, NDE1, NDUFS1, NEDD9, NEFL, NEFM, NEK2, NEK8, NEUROD2, NF1, NFIA, NHEJ1, NHLRC1, NIPBL, NKX2-5, NLGN2, NOD2, NODAL, NONO, NOS3, NOTCH1,
NPC1, NPHP3, NPHP4, NPHS2, NPM1, NPPA, NPPB, NQO1, NR0B1, NR2E1, NR3C2, NRAS, NRSN2, NRXN1, NTN1, NUP153, NUP62, ODAD2, OFD1, OPA1, OPA3, OPTN, P2RY12, PAH, PALB2,
PANK2, PAPOLG, PARK7, PAX3, PAX9, PBX3, PCSK1, PCSK9, PDE11A, PDGFB, PDGFRA, PDLIM1, PHC1, PIK3CA, PIK3CD, PIK3R1, PITX2, PITX3, PKLR, PKP2, PLEK, PLIN1, PLK1, PLN, PLXNA2,
PMS2, POLG, POMC, POR, PPARGC1A, PPP1CC, PPP6C, PRF1, PRICKLE1, PRKAG2, PRKAR1A, PRKCA, PRKG1, PRKN, PRMT1, PRMT3, PRMT8, PROC, PROP1, PROS1, PRPF3, PRPF31, PRPF8, PRSS1, PSAP,
PSEN1, PTCH1, PTEN, PTGIR, PTGS2, PTK2, PTPN11, PTPN22, PTPN6, PUF60, RAB27A, RAC2, RAD21, RAD51, RAD51B, RAD51C, RAG1, RAG2, RB1, RBBP8, RBM28, RBM5, RECQL4, RELN, RET,
RFC1, RHOH, RIN2, RMRP, RNF168, RNF20, RNF40, RNU4ATAC, ROCK2, RPA1, RPIA, RSPH4A, RSPH9, RUNX1, RXYLT1, RYR2, S100A8, S100A9, S100B, SALL4, SATB2, SBDS, SCN1A, SCN2A, SCN4A,
SCN5A, SCRIB, SEC23IP, SEC24B, SECISBP2, SEMA3A, SEMA3C, SENP5, SEPTIN4, SERPINC1, SERPINE1, SETD2, SETX, SGO1, SHANK3, SHH, SHOX, SIRT1, SIRT3, SIX2, SKI, SKIC2, SLC12A1, SLC16A1, SLC19A1,
SLC19A2, SLC25A1, SLC25A4, SLC26A3, SLC26A4, SLC26A8, SLC27A4, SLC27A5, SLC2A1, SLC39A14, SLC3A1, SLC45A2, SLC4A1, SLC4A11, SLC52A1, SLC52A2, SLC52A3, SLC5A1, SLC5A5, SLITRK1, SLN, SMAD3, SMAD4, SMARCA4, SMARCB1,
SMC1A, SMC3, SMN1, SMN2, SMOC2, SMPD1, SMPD2, SNCA, SOD1, SOX11, SOX12, SOX2, SPAST, SPEN, SPG38, SPIB, SPIDR, SPINK1, SPINK5, SPTAN1, SQSTM1, SRC, SRD5A2, SRP14, STAG3,
STAT1, STAT2, STAT5B, STAT6, STMN1, STOML2, STRA6, STS, STX11, SUCLG1, SUFU, SULT1A1, SUMO1, SUN1, SUV39H1, SUZ12, TACC2, TAFAZZIN, TAL1, TAP1, TAPBP, TARDBP, TBX1, TBX18, TBX2,
TBX20, TBX3, TBX5, TBXT, TCF7L2, TCN2, TEAD4, TERC, TERF2, TERT, TFAP2A, TG, TGFB1, TGFB3, TGFBR2, TGIF1, THRA, TLR1, TLR9, TMEM165, TMEM67, TMPRSS6, TNF, TNFAIP3, TNFRSF13B,
TNFSF13B, TNNI3, TNPO3, TOR1A, TOR1AIP2, TP53, TP63, TPO, TRADD, TREM2, TRNT1, TSC1, TSHR, TTC7A, TTK, TTPA, TUBA1A, TUBB1, TUBB3, TYK2, TYMP, TYMS, TYROBP, UBQLN2, UCP2,
UGDH, UNC13D, UNC5C, USH2A, USP16, VANGL1, VANGL2, VAPB, VASP, VAV1, VAV3, VCP, VDR, VEGFA, VHL, VSX2, VWF, WAPL, WAS, WDR36, WHRN, WNK1, WT1, WT1-AS, XIAP,
XPA, XPC, XRCC1, XRCC3, XRN2, YAP1, YY1AP1, ZC3H14, ZDHHC17, ZIC2

Set: defects
